Set: PMC6565568-MGG3-7-e721-s001.doc-0-PAX5 PAX5
Species: Homo sapiens
Database: Enrichr library Rummagene transcription factors
Study: PMC6565568
Set type: gene sets mined from supplementary tables of open-access papers
Resource: https://rummagene.com/

Genes (60):
- PIK3R2 (phosphoinositide-3-kinase regulatory subunit 2)
- RAD51 (RAD51 recombinase)
- PBRM1 (polybromo 1)
- PRSS8 (serine protease 8)
- PIK3C3 (phosphatidylinositol 3-kinase catalytic subunit type 3)
- PTEN (phosphatase and tensin homolog)
- PRKAR1A (protein kinase cAMP-dependent type I regulatory subunit alpha)
- RARA (retinoic acid receptor alpha)
- POLQ (DNA polymerase theta)
- RAF1 (Raf-1 proto-oncogene, serine/threonine kinase)
- PRKCG (protein kinase C gamma)
- PRKCA (protein kinase C alpha)
- PLK1 (polo like kinase 1)
- PTP4A3 (protein tyrosine phosphatase 4A3)
- PCBP1 (poly(rC) binding protein 1)
- PCM1 (pericentriolar material 1)
- PNRC1 (proline rich nuclear receptor coactivator 1)
- PIK3CB (phosphatidylinositol-4,5-bisphosphate 3-kinase catalytic subunit beta)
- PSMB5 (proteasome 20S subunit beta 5)
- PDK1 (pyruvate dehydrogenase kinase 1)
- ETV5 (ETS variant transcription factor 5)
- PIK3R1 (phosphoinositide-3-kinase regulatory subunit 1)
- RARG (retinoic acid receptor gamma)
- PRKDC (protein kinase, DNA-activated, catalytic subunit)
- RAD51B (RAD51 paralog B)
- PRKCB (protein kinase C beta)
- RAD50 (RAD50 double strand break repair protein)
- PTPRD (protein tyrosine phosphatase receptor type D)
- RAD54L (RAD54 like)
- PSMB1 (proteasome 20S subunit beta 1)
- RAD21 (RAD21 cohesin complex component)
- PTCH2 (patched 2)
- RAD51D (RAD51 paralog D)
- PTCH1 (patched 1)
- PHF6 (PHD finger protein 6)
- BCR (BCR activator of RhoGEF and GTPase)
- PPP2R1A (protein phosphatase 2 scaffold subunit Aalpha)
- PIK3C2G (phosphatidylinositol-4-phosphate 3-kinase catalytic subunit type 2 gamma)
- PML (PML nuclear body scaffold)
- PRKAA1 (protein kinase AMP-activated catalytic subunit alpha 1)
- CCDC6 (coiled-coil domain containing 6)
- RAD52 (RAD52 DNA repair protein)
- PIGF (phosphatidylinositol glycan anchor biosynthesis class F)
- RAC1 (Rac family small GTPase 1)
- RAD51C (RAD51 paralog C)
- PTPN11 (protein tyrosine phosphatase non-receptor type 11)
- RET (ret proto-oncogene)
- PDGFRB (platelet derived growth factor receptor beta)
- PSMB2 (proteasome 20S subunit beta 2)
- PMS1 (PMS1 homolog 1, mismatch repair system component)
- PMS2 (PMS1 homolog 2, mismatch repair system component)
- ETV4 (ETS variant transcription factor 4)
- RAC2 (Rac family small GTPase 2)
- PDGFRA (platelet derived growth factor receptor alpha)
- PIK3CA (phosphatidylinositol-4,5-bisphosphate 3-kinase catalytic subunit alpha)
- PIK3C2A (phosphatidylinositol-4-phosphate 3-kinase catalytic subunit type 2 alpha)
- PRDM1 (PR/SET domain 1)
- PIK3CG (phosphatidylinositol-4,5-bisphosphate 3-kinase catalytic subunit gamma)
- RARB (retinoic acid receptor beta)
- PIK3C2B (phosphatidylinositol-4-phosphate 3-kinase catalytic subunit type 2 beta)
